Gene set: Neurotensin
Organism: Homo sapiens
Source: Harmonizome dataset CTD Gene-Chemical Interactions
Set type: chemical
Association: gene-chemical associations by manual literature curation
Measurement: association by literature curation
A polypeptide that has formula C78H121N21O20. (Chemical Entities of Biological Interest Ontology, CHEBI_7542)
Link: http://ctdbase.org/detail.go?type=chem&acc=D009496

Genes (8):
- NFKB1 (nuclear factor kappa B subunit 1)
- FOS (Fos proto-oncogene, AP-1 transcription factor subunit)
- JUNB (JunB proto-oncogene, AP-1 transcription factor subunit)
- NTSR2 (neurotensin receptor 2)
- RELA (RELA proto-oncogene, NF-kB subunit)
- FOSL1 (FOS like 1, AP-1 transcription factor subunit)
- NTSR1 (neurotensin receptor 1)
- CXCL8 (C-X-C motif chemokine ligand 8)
